# peroxisome biogenesis disorder 3B

Organism: Xenopus laevis
Source: Alliance of Genome Resources disease annotations
Evidence codes: IEA electronic annotation

A peroxisome biogenesis disorder that has material basis in homozygous or compound heterozygous mutation in the PEX12 gene on chromosome 17.

Associated genes (2):
- pex12.S (peroxisomal biogenesis factor 12 S homeolog): implicated via orthology, IEA based on PEX12 (Hsa)
- pex12.L (peroxisomal biogenesis factor 12 L homeolog): implicated via orthology, IEA based on PEX12 (Hsa)

Identifier: DOID:0081241
Synonyms: PDB3B; Peroxisomal Biogenesis Disorder 3B; PEROXISOME BIOGENESIS DISORDER TYPE 3B
Parent terms: is a autosomal recessive disease; is a peroxisomal biogenesis disorder
